Organism: Xenopus laevis
Source: Gene Ontology annotations
Aspect: biological process
Evidence codes: IEA electronic annotation

Genes annotated directly (1):
- fpgs.S (folylpolyglutamate synthase S homeolog): acts upstream of or within, IEA

GO term: tetrahydrofolylpolyglutamate biosynthetic process
The chemical reactions and pathways resulting in the formation of tetrahydrofolylpolyglutamate, a folate derivative comprising tetrahydrofolate attached to a chain of glutamate residues.
Identifier: GO:0046901
Synonyms: tetrahydrofolate polyglutamylation; tetrahydrofolyl-[Glu](n) biosynthesis; tetrahydrofolyl-[Glu](n) biosynthetic process; tetrahydrofolylpolyglutamate anabolism; tetrahydrofolylpolyglutamate biosynthesis; tetrahydrofolylpolyglutamate formation
Parent terms: is a folic acid-containing compound biosynthetic process; is a tetrahydrofolylpolyglutamate metabolic process
